# box C/D methylation guide snoRNP complex

Organism: Caenorhabditis elegans
Source: Gene Ontology annotations
Aspect: cellular component
Evidence codes: IBA biological aspect of ancestor; IEA electronic annotation

A ribonucleoprotein complex containing a box C/D type RNA that is capable of ribose-2'-O-methylation of target RNAs. Box C/D type RNAs are widespread in eukaryotes and in Archaea, suggesting that an RNA-based guide mechanism for directing specific RNA 2'-O-ribose methylations was present in the common ancestor of Archaea and Eukarya.

Genes annotated directly (4):
- fib-1 (rRNA 2'-O-methyltransferase fibrillarin): part of, IBA
- nol-56 (Nucleolar protein 56): part of, IEA; IBA
- nol-58 (Nop domain-containing protein): part of, IEA; IBA
- snu-13 (Small nuclear ribonucleoprotein associated homolog 13): part of, IBA

Identifier: GO:0031428
Synonyms: box C/D snoRNP ribose 2'-O methylase complex
Parent terms: is a box C/D RNP complex
